Organism: Mus musculus
Source: miEAA, miRTarBase mature

microRNAs (5):
mmu-miR-1894-5p mmu-miR-3473c mmu-miR-692 mmu-miR-3474 mmu-miR-3089-3p

microRNA set: Plxnb1
